# Nkx2-2 (NK2 homeobox 2)

Organism: Mus musculus
Source: RegNetwork

Targets (577):
Zmat2, Mir721, Mir3470b, 1810007C17Rik, mmu-miR-743b-3p, 1700044C05Rik, Pir, mmu-miR-532-3p, mmu-miR-468-3p, Tfcp2l1, Ankrd2, mmu-miR-196a-1-3p, mmu-miR-124-5p, mmu-miR-129-1-3p, mmu-miR-3099-5p, Vstm2a, Mir6356, Mir1961, Mir1900, mmu-miR-466o-3p, 3110039M20Rik, mmu-miR-133b-3p, Mapre2, Fam229a, mmu-miR-5620-5p,
mmu-miR-381-5p, Bhlhe22, Mir6402, mmu-miR-423-3p, mmu-miR-30b-5p, Mir6401, mmu-miR-487b-3p, Baz2b, Tra2a, Syt13, mmu-miR-181d-5p, Sla, mmu-miR-9-3p, mmu-miR-140-5p, mmu-miR-154-5p, Snx14, Nos1ap, Epn1, mmu-miR-3082-5p, mmu-miR-328-5p, Sem1, mmu-miR-467c-5p, Rpl34, Trp63, mmu-miR-1929-5p,
mmu-miR-3094-5p, 4930443O20Rik, Asb15, mmu-miR-224-5p, mmu-miR-883a-5p, mmu-miR-7a-1-3p, Gpr25, mmu-miR-669k-5p, mmu-miR-3080-3p, Scarf2, Mir214, mmu-miR-204-3p, Lcorl, 4933430M04Rik, mmu-miR-133b-5p, Mir705, Kcnj3, mmu-miR-493-3p, Mir466q, Dnajc17, 2900079G21Rik, mmu-miR-598-3p, Mir467g, Gnat1, Frmd4a,
Angpt2, Sel1l3, Mir1898, mmu-miR-598-5p, Coro2b, Chat, Stag2, 4933433G15Rik, Polr3gl, 4930467K11Rik, Wsb1, Snord70, mmu-miR-299a-3p, mmu-miR-1251-5p, Hdac8, Mir5112, mmu-miR-3099-3p, Pla2g4f, Slc6a8, Slc17a8, mmu-miR-24-3p, Rorc, Olig2, mmu-miR-5619-5p, mmu-let-7g-3p,
mmu-miR-204-5p, Ins2, Ankrd40, mmu-miR-669a-5p, mmu-miR-680, 6330418K02Rik, Nox3, Thumpd2, mmu-miR-7a-5p, Mir1983, Mir3970, Mlh3, mmu-miR-3062-3p, mmu-miR-675-3p, Med9, Gm10635, Mfsd11, Tmem233, mmu-miR-219-1-3p, mmu-miR-1955-5p, mmu-miR-23a-3p, Kcnd1, Sec31a, 9630013A20Rik, mmu-miR-214-3p,
Grwd1, mmu-miR-224-3p, mmu-miR-3067-5p, mmu-miR-190a-5p, Foxp2, Dennd6a, mmu-miR-381-3p, mmu-miR-154-3p, mmu-miR-379-5p, Cdk11b, mmu-miR-675-5p, Zic3, Muc15, mmu-miR-21a-5p, mmu-miR-693-3p, mmu-miR-669a-3p, Npy5r, Zfx, Mir124-2hg, Mir759, Mir691, Wnt2b, mmu-miR-452-3p, mmu-miR-504-3p, Ankfn1,
mmu-miR-544-3p, Insrr, Rpl30, Mir484, mmu-miR-504-5p, Zfp608, Cdrt4, mmu-miR-499-3p, mmu-miR-222-3p, Tlx3, Jmjd8, Gm12191, Cks2, Ucp2, Ca5b, Prkch, mmu-miR-16-5p, mmu-miR-214-5p, Otp, 6530411M01Rik, Me1, D830013O20Rik, Eps15, mmu-miR-23a-5p, mmu-miR-380-5p,
mmu-miR-743b-5p, Slc18a3, Gm14812, BC027072, C4b, Mir707, mmu-miR-466b-3p, mmu-miR-423-5p, Rgs3, mmu-miR-3103-5p, mmu-miR-5627-5p, Mir2136, Mir455, Zhx2, Mir5124a, Stag3, Ugp2, A230073K19Rik, Mir709, Plod3, Sox6, Gm6878, P2rx7, mmu-miR-693-5p, mmu-miR-181c-3p,
Ins1, mmu-miR-3067-3p, mmu-miR-1843a-5p, Esrrg, mmu-miR-101b-3p, mmu-miR-669k-3p, Mir6352, Usp21, Vcan, mmu-miR-137-5p, mmu-miR-1930-3p, Tmem258, mmu-miR-1955-3p, Runx2, mmu-miR-3101-5p, 5930430L01Rik, mmu-miR-455-5p, Srsf11, mmu-miR-496a-5p, mmu-miR-487b-5p, mmu-miR-99a-5p, mmu-miR-1251-3p, Mthfr, B230217O12Rik, mmu-miR-466f-3p,
Rnf2, Hoxb7, mmu-miR-3110-5p, Rybp, mmu-miR-3108-3p, mmu-miR-874-3p, mmu-miR-3108-5p, Nup214, Zfp516, 4930453L07Rik, Or5b21, mmu-miR-10a-3p, Psmg2, mmu-miR-743a-3p, Nxf1, mmu-miR-873a-5p, Gpc3, mmu-miR-188-3p, mmu-miR-10a-5p, Iapp, Myh2, Qdpr, Fancb, mmu-miR-181d-3p, Krt36,
Smap2, Mir6371, mmu-miR-669d-5p, Mir3964, mmu-let-7g-5p, mmu-miR-137-3p, Thrb, mmu-miR-219-5p, Pitpnm2, mmu-miR-5627-3p, Tbr1, Mrpl50, mmu-miR-468-5p, Soat1, Gck, Galnt16, mmu-miR-743a-5p, mmu-miR-107-3p, mmu-miR-129-5p, Ank2, mmu-miR-380-3p, mmu-miR-190a-3p, Mir6400, Nkx6-1, mmu-miR-22-5p,
Elavl2, mmu-miR-196a-2-3p, 1700028P15Rik, Myo1g, Adm, P2ry10b, Arpp21, mmu-miR-1934-5p, Mir466k, mmu-miR-871-3p, mmu-miR-669a-3-3p, Mir706, mmu-miR-1197-5p, Gabpa, Bhlhe41, mmu-miR-1843a-3p, mmu-miR-328-3p, Cd37, Sh2d7, Rc3h2, mmu-miR-377-5p, mmu-miR-883a-3p, Hgh1, mmu-miR-34b-3p, mmu-miR-1231-5p,
Dpysl2, mmu-miR-5097, mmu-miR-539-3p, Gm11978, Lrrc52, Or10a3, mmu-miR-532-5p, Chrm1, Mir5098, mmu-miR-3079-5p, Mir6372, Cdc42bpa, mmu-miR-323-5p, Dscaml1, 9430014N10Rik, Mir6368, mmu-miR-383-5p, Msantd4, Hhex, mmu-miR-466f, Krtap11-1, Mir145b, mmu-miR-3079-3p, Sertad2, mmu-miR-541-3p,
Mir140, Setd7, mmu-miR-3080-5p, mmu-miR-27a-3p, Mir688, Aasdhppt, Serpina1e, mmu-miR-222-5p, mmu-miR-466i-3p, Or10g7, mmu-miR-221-5p, Tmeff2, Nin, Nptx2, Vstm2l, Mamdc2, Mir222, Cox18, Tbx22, Nlrc4, Cage1, Spata20, Fancc, Diaph3, mmu-miR-297a-5p,
mmu-miR-379-3p, Setd1b, mmu-miR-676-5p, Mir1965, mmu-miR-742-5p, Bach1, mmu-miR-3103-3p, Bcl11a, mmu-miR-411-5p, Tmod1, Mtbp, mmu-miR-218-5p, mmu-miR-466f-5p, Etv5, Pdia3, mmu-miR-140-3p, Mir669n, Mir6240, Rian, Mir6407, C4a, Rps17, Stx16, Foxp1, Rs1,
Rgs4, Csf3, mmu-miR-539-5p, mmu-miR-182-5p, Gtf2h2, Stimate, Mir452, Mir7k, Myt1l, mmu-miR-676-3p, mmu-miR-188-5p, Dnajb7, Sap25, mmu-miR-103-1-5p, Spo11, Mir5131, Lim2, mmu-miR-146a-3p, mmu-miR-34c-5p, Dip2a, mmu-miR-3057-5p, Mir221, Mir5128, Scai, mmu-miR-30b-3p,
Mir5116, Mansc1, mmu-miR-3109-3p, mmu-miR-3093-3p, mmu-miR-3082-3p, Mir5135, mmu-miR-871-5p, A330035P11Rik, Gm19757, F930015N05Rik, Acbd5, mmu-miR-411-3p, Ntrk1, mmu-miR-15b-5p, Arl2, Mir5099, Nr0b1, mmu-miR-5620-3p, Mir99a, Cntn6, Rpp30, mmu-miR-9-5p, Mir195b, mmu-miR-27a-5p, mmu-miR-5115,
Ezh2, Zfr, Mir6366, mmu-miR-1186b, Selenoh, Psmc2, Cwc27, Mir6239, mmu-miR-544-5p, mmu-miR-455-3p, mmu-miR-146a-5p, Mir137, mmu-miR-181c-5p, mmu-miR-466o-5p, mmu-miR-22-3p, Mir7-1, Cdkn2c, Pex1, Shb, Hs3st2, Mir6412, Ppp1r12a, mmu-miR-323-3p, Mir6405, 9330182O14Rik,
mmu-miR-467a-3p, Pcgf2, mmu-miR-16-2-3p, Gata6, Mir3473d, Trappc13, mmu-miR-1930-5p, Mrps18b, Mir218-2, Pard3, mmu-miR-1934-3p, Mir6364, Maip1, Rag1, Pramel30, mmu-miR-467a-5p, Pitx2, mmu-miR-3101-3p, Mir6394, Pdzrn4, Rfx3, Smarce1, mmu-miR-499-5p, Uhrf1, mmu-miR-467c-3p,
Asic5, A930012L18Rik, Ccdc107, Rbfox2, Pik3r6, Pbx1, mmu-miR-221-3p, Mir710, mmu-miR-196a-5p, Traf3ip2, Dlg2, Ano4, mmu-miR-1929-3p, mmu-miR-3109-5p, mmu-miR-15b-3p, Mir1906-1, Wdr24, Pls1, mmu-miR-383-3p, Luc7l, Eya1, mmu-miR-669d-2-3p, mmu-miR-1965, Cadm1, Pmch,
Gm8633, mmu-miR-99a-3p, mmu-miR-873a-3p, Gga3, Mir5108, Dhrs9, mmu-miR-541-5p, mmu-miR-1197-3p, Sgk1, mmu-miR-3062-5p, Pou2af1, Clec9a, Ppp1r17, Hecw1, mmu-miR-24-2-5p, Myl1, mmu-miR-101b-5p, Lcn5, mmu-miR-466b-5p, Mir3109, mmu-miR-218-2-3p, mmu-miR-299a-5p, mmu-miR-3094-3p, Mef2c, mmu-miR-877-3p,
mmu-miR-466i-5p, mmu-miR-361-3p, mmu-miR-21a-3p, mmu-miR-34b-5p, Mir6390, mmu-miR-3093-5p, Ccdc59, Ell3, mmu-miR-742-3p, Mir6385, mmu-miR-361-5p, Gm10466, mmu-miR-452-5p, Plekha8, Creb5, Itpkb, Eva1a, Gm12992, mmu-miR-874-5p, Mir717, mmu-miR-124-3p, Mir1953, Prrg2, mmu-miR-3057-3p, Sh3gl2,
E330012B07Rik, Ubn1, mmu-miR-877-5p, Fam163b, mmu-miR-493-5p, mmu-miR-3110-3p, mmu-miR-107-5p, Samd1, mmu-miR-34c-3p, Hpse2, Fsip2l, mmu-miR-377-3p, mmu-miR-496a-3p, Kcnc2, Itpr1, mmu-miR-182-3p, Dsel, Tmem256, mmu-miR-5619-3p, Or2a51, Rpl34-ps1, Mir1195, Lin28a, mmu-miR-1231-3p, Diaph1,
Mir5710, Lhx5
